Adipose-L2-hASPC2
Homo sapiens, Enrichr library Azimuth 2023

Set type: marker genes of a cell type
Resource: https://azimuth.hubmapconsortium.org/

Genes (9):
- ADAMTSL1 (ADAMTS like 1)
- COL1A1 (collagen type I alpha 1 chain)
- COL1A2 (collagen type I alpha 2 chain)
- COL3A1 (collagen type III alpha 1 chain)
- DCN (decorin)
- FSTL1 (follistatin like 1)
- MFAP5 (microfibril associated protein 5)
- PRG4 (proteoglycan 4)
- SEMA3C (semaphorin 3C)
